Organism: Homo sapiens
Source: ChEA3 tissue library, cervix
Content: genes co-expressed with the factor in samples of this tissue

Co-expressed genes (300):
RP11-158C21.2, KRTAP4-5, UBTFL5, RP11-738O11.9, NF1P4, CENPVL3, RP11-131O15.2, OR5T1, CHCHD3P2, HYAL6P, OR3D1P, RP11-438E8.2, GSC2, RP11-402P6.5, CTC-447K7.1, RP11-403B2.3, RPL7P22, TSEN15P1, RP11-183E9.2, NECAP1P1, NMD3P2, SERBP1P2, LPCAT2BP, RBPMS2P1, BLOC1S2P1,
SERPINA4, RP11-716A19.3, SRP68P1, RP11-412B14.2, RP11-616L12.4, RP11-747H12.1, PHB1P16, RP11-119H12.3, AC114755.4, OSTCP4, CTB-85P21.1, RP11-154D3.1, TAS2R62P, RP3-359N14.1, IGBP1P5, CST5, RP11-76E16.2, AC109638.1, RP11-331F4.1, ABC13-48559800H2.2, RP11-434J24.2, RP11-312J18.7, TUBB7P, Z95704.3, RP11-307I14.2,
RP11-804H8.5, CENPVL1, RP11-141O19.1, RP11-813P10.2, RP11-444C12.1, OSBPL9P4, KRTAP4-8, WFDC10A, WWP1P1, CTB-60B18.23, GSTM3P1, AC021021.1, DUX4L51, RPS24P7, BTF3P9, MIX23P1, PCNPP5, BRD7P5, LY6G6E, AC078899.3, THUMPD3P1, RP11-561N12.6, ZDHHC20P4, CHTF8P1, GEMIN2P2,
EEF1DP6, ARL9, ATP6V1E1P1, ZNF322P1, RP3-406A7.1, AC006509.4, FAM231B, AC013470.8, DUX4L34, RP4-791C19.1, H2AZP5, RPS4XP10, RP4-771M4.2, OTX2, RP11-250H24.6, COX6A2, RP11-311D14.1, COX6CP3, TMEM72, RP1-232L24.2, HM190170.1, RP11-609L3.2, CH17-296N19.1, TAF5L, RP3-497J21.1,
SLC16A1P1, RPS20P1, ASB1, LARGE2, RP11-746P2.3, RP11-368M16.6, RP11-267N12.2, CIMIP2B, SIM1, PCDHGC4, RPL7L1P11, NAV3, RSL24D1P3, AC068491.3, CTXN3, ZNF519P3, ADAMTS6, RP11-63P12.2, CTD-2014B16.1, NUDT16L2P, SELENOV, ZBTB6, MESTP3, ZFP69, KLHDC9,
RP11-672L10.5, SPANXN5, ATP5PFP1, PMEPA1, NDUFB9P1, RP11-296E7.1, DNAI2, KPRP, CDV3, SF3A3P2, AP000322.53, CH507-396I9.3, RP11-386M24.1, AMY2A, KRT17P7, RPSAP28, HMGN2P4, RPL34P33, RPL23AP85, FSTL4, SLC25A36P1, SLX9P1, GOLM2P1, DDX43P1, TCEA1P4,
NKX2-4, RP11-533F5.2, RP11-548K12.12, FST, DDX3Y, SPDYE22P, RP11-481K9.4, MARCHF11, DRC11, NXNP1, TMCO5A, AC079807.1, RPL7P54, RP11-268I9.1, UNC5D, HERC2P7, RP11-212D19.5, RP11-642E20.3, CTA-313A17.5, DLEC1P1, CTD-2583A14.10, PPP3R2, KCTD9P4, RP3-461F17.2, HPR,
RP11-510I6.3, HMGB1P12, RP11-726G23.12, TXNP5, PCDHA11, HAS2, BNIP3P16, RP11-46A10.8, RPL7P5, RP11-443I9.1, RP11-432M8.18, SYCP2L, TSPAN18, AGO1, CTAGE14P, HIPK2, RPS26P30, OCLM, BUB3P1, TOMM20, PDE1C, ETV3L, YWHAG, AC008522.1, COX5BP2,
RP11-561N12.5, CTD-2299E8.1, GCNT1P5, RBM17P1, CEACAMP9, EIF4BP1, MARK3P3, OR7E155P, CTSE, RP11-641C17.1, RP11-598P20.3, RP11-546B8.3, TRIM16, CH17-140K24.8, FERMT1, ASNSP6, AMMECR1LP1, RP11-529F4.1, RP11-11N6.1, GPX3, ITGB1BP2, RP11-62J1.3, ISM2, RP5-1073F15.1, AC002400.1,
RP11-512F24.1, AP000593.5, SPRING1, C1orf146, RP11-413N13.1, PP2D1, RP11-302M6.4, MTND4P26, NR5A1, RP11-40B20.1, CTC-280C13.1, LARP1, KIF13A, RP11-309L24.6, RP11-157L3.10, RP11-731C17.1, FBXO30, DYRK1A, MTND4LP12, ACTBP14, MTCO2P1, RPL23AP46, OR11H4, RP3-425C14.6, FABP5P4,
CDX2, SLC25A5P9, RGP1, ASAH2B, CDC27, WFDC5, CYCSP11, IFNWP9, CAPZA3, SERPINA9, CDK6, RP11-385D13.1, MTPN, TMTC2, TXNP2, STMN4, XXBAC-BPG16N22.5, CTB-2L9.1, F9, AC019084.7, RP11-606P2.1, AC009263.2, RP11-573G6.2, PHACTR2P1, MAPK6P4,
DAMA-236L13.20, NETO1, RP11-46A10.6, VSTM2B, RP11-240B13.2, RP11-534I8.1, FOSL1, RP11-478C6.5, RP11-856M7.8, RP3-468K18.6, WDR95P, TRMT112P4, PSMC1P9, RP11-184C23.4, ERVMER34-1, RPL12P20, UBQLN1, RP11-97C18.1, CTC-311G1.2, RP11-874G11.1, RP11-167N24.3, RP11-63A23.2, LVRN, RP11-313H3.1, LRRC38

Transcription factor: POU4F2 (POU class 4 homeobox 2)
